# ERBB3:ERBB2 complex

Organism: Rattus norvegicus
Source: Gene Ontology annotations
Aspect: cellular component
Evidence codes: ISO sequence orthology

A heterodimeric complex between the tyrosine kinase receptor ERBB2 and a ligand-activated receptor ERBB3. ERBB2, which does not bind any known ligand, is activated through formation of a heterodimer with another ligand-activated ERBB family member such as ERBB3.

Genes annotated directly (2):
- Erbb3 (erb-b2 receptor tyrosine kinase 3): part of, ISO
- Erbb2 (erb-b2 receptor tyrosine kinase 2): part of, ISO

Identifier: GO:0038143
Parent terms: is a plasma membrane signaling receptor complex
